Gene set: positive regulation of stress fiber assembly
Species: Homo sapiens
Database: Harmonizome dataset GO Biological Process Annotations 2023
Description: Any process that activates or increases the frequency, rate or extent of the assembly of a stress fiber, a bundle of microfilaments and other proteins found in fibroblasts. (Gene Ontology, GO_0051496)
Link: http://amigo.geneontology.org/amigo/term/GO_0051496
Set type: biological process
Association: gene-biological process associations from curated gene annotations
Measurement: association by literature curation

Genes (44):
- ABL1 (ABL proto-oncogene 1, non-receptor tyrosine kinase)
- APOA1 (apolipoprotein A1)
- ARHGEF10 (Rho guanine nucleotide exchange factor 10)
- ARHGEF10L (Rho guanine nucleotide exchange factor 10 like)
- ARHGEF15 (Rho guanine nucleotide exchange factor 15)
- ARHGEF5 (Rho guanine nucleotide exchange factor 5)
- CARMIL1 (capping protein regulator and myosin 1 linker 1)
- CCDC88A (coiled-coil and HOOK domain protein 88A)
- CCN2 (cellular communication network factor 2)
- CD47 (CD47 molecule)
- CDC42 (cell division cycle 42)
- EPHA1 (EPH receptor A1)
- EVL (Enah/Vasp-like)
- FERMT2 (FERM domain containing kindlin 2)
- FHOD1 (formin homology 2 domain containing 1)
- GPR65 (G protein-coupled receptor 65)
- ITGB1BP1 (integrin subunit beta 1 binding protein 1)
- LIMCH1 (LIM and calponin homology domains 1)
- LIMK1 (LIM domain kinase 1)
- LPAR1 (lysophosphatidic acid receptor 1)
- MYOC (myocilin)
- NELL1 (neural EGFL like 1)
- NF2 (NF2, moesin-ezrin-radixin like (MERLIN) tumor suppressor)
- PAK1 (p21 (RAC1) activated kinase 1)
- PFN2 (profilin 2)
- PPM1E (protein phosphatase, Mg2+/Mn2+ dependent 1E)
- PPM1F (protein phosphatase, Mg2+/Mn2+ dependent 1F)
- PXN (paxillin)
- RAC1 (Rac family small GTPase 1)
- RAPGEF3 (Rap guanine nucleotide exchange factor 3)
- RGCC (regulator of cell cycle)
- RHOA (ras homolog family member A)
- RHOC (ras homolog family member C)
- ROCK2 (Rho associated coiled-coil containing protein kinase 2)
- S100A10 (S100 calcium binding protein A10)
- SERPINF2 (serpin family F member 2)
- SFRP1 (secreted frizzled related protein 1)
- SORBS3 (sorbin and SH3 domain containing 3)
- SYNPO2L (synaptopodin 2 like)
- TESK1 (testis associated actin remodelling kinase 1)
- TGFB3 (transforming growth factor beta 3)
- TGFBR1 (transforming growth factor beta receptor 1)
- TPM1 (tropomyosin 1)
- WNT11 (Wnt family member 11)
